# HS_3min_LPS vs ctrl_RAW264.7_macrophage (Mouse) [20222745]

Organism: Mus musculus (genes given as human orthologs)
Source: Harmonizome dataset SILAC Phosphoproteomics Signatures of Differentially Phosphorylated Proteins for Drugs
Set type: drug perturbation
Association: protein-drug associations by differential phosphorylation of protein following treatment of cells with drug
Measurement: protein phosphorylation by SILAC

Increased phosphorylation (99):
- AAK1 (AP2 associated kinase 1)
- ABCF1 (ATP binding cassette subfamily F member 1)
- ABL2 (ABL proto-oncogene 2, non-receptor tyrosine kinase)
- AFF1 (ALF transcription elongation factor 1)
- AFF4 (ALF transcription elongation factor 4)
- ALS2 (alsin Rho guanine nucleotide exchange factor ALS2)
- AP2M1 (adaptor related protein complex 2 subunit mu 1)
- APOBEC1 (apolipoprotein B mRNA editing enzyme catalytic subunit 1)
- ARFGEF1 (ARF guanine nucleotide exchange factor 1)
- AZI2 (5-azacytidine induced 2)
- BCKDHA (branched chain keto acid dehydrogenase E1 subunit alpha)
- BMP2K (BMP2 inducible kinase)
- BTK (Bruton tyrosine kinase)
- C2CD5 (C2 calcium dependent domain containing 5)
- CAMK2G (calcium/calmodulin dependent protein kinase II gamma)
- CCNT2 (cyclin T2)
- CDC42BPB (CDC42 binding protein kinase beta)
- CDK16 (cyclin dependent kinase 16)
- CDK17 (cyclin dependent kinase 17)
- CDK18 (cyclin dependent kinase 18)
- CDK2 (cyclin dependent kinase 2)
- CETN2 (centrin 2)
- CILK1 (ciliogenesis associated kinase 1)
- CLDN11 (claudin 11)
- CLK1 (CDC like kinase 1)
- CLK2 (CDC like kinase 2)
- CSF1R (colony stimulating factor 1 receptor)
- EDC4 (enhancer of mRNA decapping 4)
- ELL2 (elongation factor for RNA polymerase II 2)
- EPS15L1 (epidermal growth factor receptor pathway substrate 15 like 1)
- FER (FER tyrosine kinase)
- FGR (FGR proto-oncogene, Src family tyrosine kinase)
- GAK (cyclin G associated kinase)
- GYS1 (glycogen synthase 1)
- IKBKB (inhibitor of nuclear factor kappa B kinase subunit beta)
- IKBKE (inhibitor of nuclear factor kappa B kinase subunit epsilon)
- INCENP (inner centromere protein)
- KIF18B (kinesin family member 18B)
- LRRK2 (leucine rich repeat kinase 2)
- MAP2K5 (mitogen-activated protein kinase kinase 5)
- MAP3K1 (mitogen-activated protein kinase kinase kinase 1)
- MAP3K20 (mitogen-activated protein kinase kinase kinase 20)
- MAP3K3 (mitogen-activated protein kinase kinase kinase 3)
- MAP4K1 (mitogen-activated protein kinase kinase kinase kinase 1)
- MARK2 (microtubule affinity regulating kinase 2)
- MARK3 (microtubule affinity regulating kinase 3)
- MAVS (mitochondrial antiviral signaling protein)
- MED13L (mediator complex subunit 13L)
- MELK (maternal embryonic leucine zipper kinase)
- MID1IP1 (MID1 interacting protein 1)
- MIEF1 (mitochondrial elongation factor 1)
- MLLT1 (MLLT1 super elongation complex subunit)
- NEK1 (NIMA related kinase 1)
- NEK2 (NIMA related kinase 2)
- NEK9 (NIMA related kinase 9)
- NUDT5 (nudix hydrolase 5)
- NUF2 (NUF2 component of NDC80 kinetochore complex)
- NUP93 (nucleoporin 93)
- NUP98 (nucleoporin 98 and 96 precursor)
- PAK4 (p21 (RAC1) activated kinase 4)
- PARVB (parvin beta)
- PDXDC1 (pyridoxal dependent decarboxylase domain containing 1)
- PGRMC2 (progesterone receptor membrane component 2)
- PHKB (phosphorylase kinase regulatory subunit beta)
- PIK3C2A (phosphatidylinositol-4-phosphate 3-kinase catalytic subunit type 2 alpha)
- PIP5K1B (phosphatidylinositol-4-phosphate 5-kinase type 1 beta)
- PKN1 (protein kinase N1)
- PRKACA (protein kinase cAMP-activated catalytic subunit alpha)
- PRKACB (protein kinase cAMP-activated catalytic subunit beta)
- PRKAG2 (protein kinase AMP-activated non-catalytic subunit gamma 2)
- PRKCE (protein kinase C epsilon)
- PRKCH (protein kinase C eta)
- PRKD2 (protein kinase D2)
- PRKD3 (protein kinase D3)
- PTK2B (protein tyrosine kinase 2 beta)
- RAB6A (RAB6A, member RAS oncogene family)
- RASSF2 (Ras association domain family member 2)
- RBM25 (RNA binding motif protein 25)
- RIPK2 (receptor interacting serine/threonine kinase 2)
- RPS27 (ribosomal protein S27)
- RPS6KA1 (ribosomal protein S6 kinase A1)
- RPS6KA4 (ribosomal protein S6 kinase A4)
- RPTOR (regulatory associated protein of MTOR complex 1)
- SACK1G (scaffolding CK1 anchoring protein G)
- SIK2 (salt inducible kinase 2)
- SLC16A1 (solute carrier family 16 member 1)
- SNAPIN (SNAP associated protein)
- STX4 (syntaxin 4)
- TANK (TRAF family member associated NFKB activator)
- TBK1 (TANK binding kinase 1)
- TLK2 (tousled like kinase 2)
- TNS3 (tensin 3)
- TRA2B (transformer 2 beta homolog)
- TRAM1 (translocation associated membrane protein 1)
- TRRAP (transformation/transcription domain associated protein)
- TTK (TTK protein kinase)
- UBAP2L (ubiquitin associated protein 2 like)
- ULK3 (unc-51 like kinase 3)
- VPS50 (VPS50 subunit of EARP/GARPII complex)

Decreased phosphorylation (13):
COG3, CAMK2D, VPS51, CCNT1, NUAK2, TMEM94, ARHGAP10, RPS6KA5, FES, GEMIN7, TMEM115, TNIP2, GEMIN4

Study: PMID:20222745
